# imidazoleglycerol-phosphate synthase activity

Organism: Pseudomonas aeruginosa PAO1
Source: Gene Ontology annotations
Aspect: molecular function
Evidence codes: IBA biological aspect of ancestor; IEA electronic annotation

Catalysis of the reaction: phosphoribulosylformimino-AICAR-P + L-glutamine = D-erythro-imidazole-glycerol-phosphate + aminoimidazole carboxamide ribonucleotide + L-glutamate + 2 H+.

Genes annotated directly (4):
- hisH2 (imidazole glycerol phosphate synthase subunit HisH): enables, IBA; IEA
- hisH1 (imidazole glycerol phosphate synthase subunit HisH): enables, IBA; IEA
- hisF1 (imidazole glycerol phosphate synthase subunit HisF): enables, IEA; IBA
- hisF2 (imidazole glycerol phosphate synthase subunit HisF): enables, IEA; IBA

Identifier: GO:0000107
Synonyms: imidazole glycerol phosphate synthase activity; imidazoleglycerol phosphate synthase activity
Parent terms: is a pentosyltransferase activity
